# cytoplasm (part 3 of 4)

Organism: Arabidopsis thaliana
Source: Gene Ontology annotations
Aspect: cellular component
Further genes annotated only to more specific terms: 9946
Evidence codes: EXP inferred from experiment; HDA high-throughput direct assay; IBA biological aspect of ancestor; IDA direct assay; IEA electronic annotation; IPI physical interaction; ISM sequence model; ISS sequence or structural similarity; NAS non-traceable author statement; TAS traceable author statement

The contents of a cell excluding the plasma membrane and nucleus, but including other subcellular structures.

Genes annotated directly, continued:
- CDC2: is active in, IBA | located in, IDA PMID:20018602; IEA
- ADK1: is active in, IBA | located in, IDA PMID:16126836; IEA; ISM; ISS
- EHD2 (EPS15 homology domain 2): is active in, IBA | located in, IDA PMID:18547399; IEA
- RTM1: located in, IDA PMID:11743111; IEA
- MLO7: located in, IDA PMID:21071669
- EMB3105: located in, IDA PMID:19112492; IEA
- RPS2: located in, EXP PMID:8986840; IEA
- AT2G27500: located in, HDA PMID:15610358; IEA
- AT2G20470: is active in, IDA PMID:33215783 | located in, IEA
- RHD1: located in, EXP PMID:16644739; IEA
- AT5G16470: located in, IDA PMID:24151292; IEA
- BS1: is active in, IBA | located in, IDA PMID:20220754; IEA
- ARAC1: located in, HDA PMID:15469496; IEA
- GSTF10: is active in, IBA | located in, NAS PMID:12090627
- CKB4: is active in, IBA | located in, HDA PMID:15610358
- TON1B: located in, EXP PMID:18757558; IDA PMID:22286137; IEA
- JAR1: is active in, IBA | located in, IDA PMID:10921909; IEA
- MKK2: located in, HDA PMID:15610358
- WDR55: located in, IDA PMID:22447688; IEA; ISM
- emb1644: located in, EXP PMID:23221597; IEA
- LIP1: located in, IDA PMID:17683937; EXP PMID:23144185; IEA
- AT4G31290: is active in, IBA | located in, ISS; IEA; ISS PMID:24214398
- RAD23C: located in, IDA PMID:20086187; IEA
- NTF2B: located in, IDA PMID:16428596; IEA; ISM
- PLDGAMMA1: located in, EXP PMID:10198096; IEA
- THY-1: located in, IDA PMID:29876984; IEA; ISM
- AT3G47550: located in, IDA PMID:21443605; ISM
- CDC48: located in, IDA PMID:8521820
- AT1G73630: located in, IDA PMID:19686372
- SAUL1: located in, IDA PMID:21738636
- AT4G34660: located in, EXP PMID:24249832; EXP PMID:25699591; IEA; ISM
- CIPK9: located in, IDA PMID:23109687; IEA
- RAC6: located in, HDA PMID:15469496; IEA
- UBP13: located in, IPI with UBP12 PMID:28536144; IEA
- AT5G63020: located in, IDA PMID:31257685
- NF-YC2: located in, HDA PMID:15610358; IDA PMID:24728648; IEA
- FLK: is active in, IBA | located in, IDA PMID:15310842; IEA; ISM
- PYL2: is active in, IBA | located in, IDA PMID:35388459; ISS; IEA; ISM
- AT2G40620: located in, IDA PMID:27630107; EXP PMID:27896439; IDA PMID:33430325; IEA
- RIC7: located in, EXP PMID:11752391; EXP PMID:18178769; IEA
- TXR1: located in, IDA PMID:12897252; IEA
- AT5G24640: located in, IDA PMID:34315597
- AT1G06830 (Glutaredoxin family protein): is active in, IBA | located in, IDA PMID:28319056; IEA; ISM
- GSTU23: is active in, IBA | located in, NAS PMID:12090627; ISM
- ACBP4: located in, IDA PMID:18836139; IEA
- TOPP9 (Calcineurin-like metallo-phosphoesterase superfamily protein): is active in, IBA | located in, EXP PMID:19329567; IEA; ISM
- BT5: is active in, IBA | located in, IDA PMID:19054356; IEA
- RRP41L: located in, IDA PMID:23132787; IEA
- MIPS3 (myo-inositol-1-phosphate synthase 3): is active in, IBA | located in, IDA PMID:20215587; IEA; ISM
- AT4G23870: located in, IDA PMID:35154218
- LSU3: located in, IDA PMID:36769138
- HP6: is active in, IBA | located in, ISS
- JMT: located in, NAS PMID:11287667; ISS; IEA
- I-2: located in, EXP PMID:21222654; IEA
- FBH4 (basic helix-loop-helix (bHLH) DNA-binding superfamily protein): located in, IDA PMID:33963081
- RGLG3: located in, IDA PMID:25788731; IEA
- CAK1AT (CDK-activating kinase 1AT): located in, HDA PMID:15610358; ISM
- WIH3: is active in, IBA | located in, IDA PMID:29272523; IEA
- AT1G24620: located in, IDA PMID:19686372; IEA
- ENGase85B: located in, IDA PMID:21796445; IEA; ISM
- AT3G15040: is active in, IBA | located in, IDA PMID:20238146; IEA
- SRR1: is active in, IBA | located in, IDA PMID:12533513; IEA
- PUB4: is active in, IBA | located in, IDA PMID:23398263
- HDA18: is active in, IBA | located in, IDA PMID:23362208; IEA
- CML37 (calmodulin like 37): is active in, IBA | located in, IDA PMID:21443605; IEA
- CRF6: located in, IDA PMID:21443605; IEA
- ATARCA: located in, IDA PMID:22068106; IEA
- TOPP6: is active in, IBA | located in, EXP PMID:19329567; IEA; ISM
- ROXY1 (Thioredoxin superfamily protein): is active in, IBA | located in, IDA PMID:19218396; ISS; IEA; ISM
- PTB2: located in, IDA PMID:19122186; IDA PMID:20735772
- SNRK2.7: located in, IDA PMID:20375108
- PUM12: is active in, IBA | located in, IDA PMID:20214804; IEA; ISM
- PTAC6: located in, IDA (exists during response to absence of light) PMID:33001465
- FASS: located in, HDA PMID:15469496; IEA
- SR30: located in, EXP PMID:23132568; IEA
- MIF1 (mini zinc finger 1): located in, IDA PMID:21059647; IEA
- ACOS5 (acyl-CoA synthetase 5): located in, IDA PMID:19218397
- AT3G03990: located in, EXP PMID:24610723; IEA; ISM
- AT3G60180: is active in, IBA | located in, HDA PMID:15610358; IEA; ISM
- CKL2: is active in, IBA | located in, IDA PMID:16126836; IEA
- AT4G27880: is active in, IBA | located in, IPI with RD21A PMID:32453812; IEA
- EXO70C1 (exocyst subunit exo70 family protein C1): located in, IDA PMID:28356503; IEA
- LINC2: located in, EXP PMID:23396599; IEA; ISM
- PRF3: located in, IDA PMID:11977080; ISM
- AT1G13730: located in, IDA PMID:38136569; IEA; ISM
- TL29: located in, HDA PMID:15610358
- AT4G07950: located in, HDA PMID:15610358
- HDA9: located in, IDA PMID:28663238
- RAD23D: located in, IDA PMID:20086187; IEA
- AT2G44670: located in, EXP PMID:24600465; IDA PMID:29945970; IEA
- GA20OX1: located in, TAS PMID:10330476; ISM
- ROP2 (RHO-related protein from plants 2): located in, HDA PMID:15469496; ISS; IEA
- SRFR1 (Tetratricopeptide repeat (TPR)-like superfamily protein): is active in, IBA | located in, IDA PMID:18774967; IEA
- AT3G51660: located in, IDA PMID:33798552; ISM
- ARGOS: is active in, IBA | located in, IDA PMID:12953103; IEA
- OTLD1 (OTU-like cysteine protease family protein): located in, IDA PMID:21690391; IEA
- PP2A-2: is active in, IBA | located in, HDA PMID:15469496; ISM
- AT2G01330: located in, IDA PMID:31240522; ISM
- AT5G22270: located in, IDA PMID:39838097
- HMGB5: located in, IDA PMID:20940346
- AT3G02280: located in, IDA PMID:20406405; IEA
- RBK2: located in, HDA PMID:15610358; IEA
- FLN1: located in, HDA PMID:15610358
- AT1G76970: located in, IDA PMID:22639582; IEA
- FSD1: located in, IDA PMID:18996978
- AT1G67190: located in, IDA PMID:23166809
- AT3G07720 (Galactose oxidase/kelch repeat superfamily protein): located in, HDA PMID:15610358
- AT4G35987: located in, IEA; ISS
- MTM1: is active in, IBA | located in, EXP PMID:22324391; IEA
- AHL1: located in, HDA PMID:15610358
- FBP7: is active in, IBA | located in, IDA PMID:23166809; ISM
- UBC19: located in, IDA PMID:12427990; IDA PMID:34405771; IEA
- AGO1: is active in, IBA | located in, IDA PMID:17442570; IDA PMID:22247253; IDA PMID:28463111; TAS PMID:9427751; 2 more
- EMB2754: is active in, IBA | located in, IDA PMID:29463724; IEA; ISM
- UGE2: located in, EXP PMID:16644739; IEA
- SGA2 (ASF1 like histone chaperone): located in, IDA PMID:21251110
- AT1G01260 (basic helix-loop-helix (bHLH) DNA-binding superfamily protein): located in, IDA PMID:23935516
- FH6: located in, HDA PMID:15469496
- AT1G78020 (senescence-associated family protein, putative (DUF581)): located in, EXP PMID:24600465; IDA PMID:29406622; IEA
- KLCR1: located in, IDA PMID:23204523; IEA
- AT1G68200: located in, EXP PMID:35139225; IEA
- AT1G53885: located in, EXP PMID:24600465; IDA PMID:29945970; IEA
- AT1G76640: located in, IDA PMID:19686372; IEA
- TOC159: located in, EXP PMID:12473690; EXP PMID:12951325; IEA
- NAP1;3: located in, IDA PMID:19228338; IEA
- ckl5: is active in, IBA | located in, IDA PMID:16126836; IEA; ISM
- NAP1;2 (nucleosome assembly protein 1;2): located in, IDA PMID:19228338; IEA
- ARF1: is active in, IBA | located in, IDA PMID:32446355; IEA
- ARP6: located in, EXP PMID:16141450; IEA; ISM
- EIF4E: located in, HDA PMID:15610358; IEA; ISS
- PLA2A: located in, IDA PMID:16297072; IEA
- RCD1: is active in, IBA | located in, IDA PMID:17023541
- MYB40 (myb domain protein 40): located in, IDA PMID:34778748
- RR22: located in, IDA PMID:15356332
- ckl12: is active in, IBA | located in, IDA PMID:16126836; IEA
- HSP91 (heat shock protein 91): located in, EXP PMID:21418353; IDA PMID:24728648; IEA
- CBL10: located in, IDA PMID:17449811
- RIC3: is active in, IBA | located in, IDA PMID:11752391; IDA PMID:15824136; IEA
- EXO70E2: located in, EXP PMID:19895414; EXP PMID:21193573; IEA
- AT1G29550 (Eukaryotic initiation factor 4E protein): located in, IEA; ISS
- BEN1: located in, IDA PMID:17521414; IEA
- SPDS3: located in, TAS PMID:12220656
- TOPP7: is active in, IBA | located in, EXP PMID:19329567; IEA
- BOP2: located in, IDA PMID:15805484; IEA
- AT1G26800: located in, IDA PMID:29087340; IEA
- ATECP31: located in, EXP PMID:25005920; IEA; ISM
- MTM2: is active in, IBA | located in, IDA PMID:22324391; IEA
- ATHSRP54A: located in, ISS; IEA; ISM; ISS PMID:7824644
- EMB2804: is active in, IBA | located in, HDA PMID:15469496; IEA
- AT5G61670 (orange protein): located in, IDA PMID:34405771; IEA
- HESO1: located in, IDA PMID:22464191; IEA; ISM
- AT4G38810: located in, IDA PMID:31699848
- AT2G16005: located in, IDA PMID:27044028; IEA
- EXO70B2: located in, EXP PMID:19895414; EXP PMID:21193573; IDA PMID:21199889; IEA
- BIN2: is active in, IBA | located in, IDA PMID:28652362; EXP PMID:30429609; IEA
- AT5G36260: located in, IDA PMID:27872247
- RPP4 (Disease resistance protein (TIR-NBS-LRR class) family): located in, IDA PMID:30518923
- AT1G61150: located in, IDA PMID:22676313; IEA
- AT5G60800 (Heavy metal transport/detoxification superfamily protein): located in, EXP PMID:25913773; IEA
- AT3G22240: located in, IDA PMID:29272523
- BZIP24: located in, EXP PMID:18703123; IDA PMID:19248824; IEA
- TRZ1: located in, EXP PMID:19411372; IEA
- SR1: located in, EXP PMID:19832944; IDA PMID:25058458; ISM; IEA
- DDB1A: located in, EXP PMID:18551167; EXP PMID:26147561; ISS; IEA
- RPI2: is active in, IBA | located in, IDA PMID:17059404; IDA PMID:19744161; IEA
- RPN5B: is active in, IBA | located in, IDA PMID:19252082; IEA
- STR18: is active in, IBA | located in, IDA PMID:15181206; IEA
- PRL: located in, IDA PMID:19357199; IEA
- GSTU27 (glutathione S-transferase tau 27): is active in, IBA | located in, NAS PMID:12090627; ISM
- SAD1: located in, EXP PMID:23221597; EXP PMID:23620288; IEA
- AT5G47700: colocalizes with, IDA PMID:30186745
- RAC3: located in, HDA PMID:15469496; ISS; IEA
- MPI7: located in, IDA PMID:11725951
- GSTU10 (glutathione S-transferase TAU 10): is active in, IBA | located in, NAS PMID:12090627; ISM
- OPR1: located in, IDA PMID:12445129; IEA; ISM
- NDL1: located in, IDA PMID:19948787; IEA; ISM
- FRA1: located in, IDA PMID:12468730; EXP PMID:25646318; IEA
- FHY1: located in, IDA PMID:11711433; IDA PMID:11726703; IDA PMID:16244150; IDA PMID:18980642; 5 more | is active in, IBA
- AT3G02790: located in, IDA PMID:24151292; IDA PMID:27813110; IEA
- JMJD5: located in, IDA PMID:25267112; IEA
- PME3: located in, IDA PMID:19001564
- GRP7: located in, IDA PMID:14756317; IDA PMID:18410480; IEA
- AT59: located in, IDA PMID:37658849
- Tudor1: located in, EXP PMID:20484005; IDA PMID:25205572; IDA PMID:25736060; IEA
- SBT4.12: located in, HDA PMID:15610358
- AT3G14060: located in, HDA PMID:15610358
- AT3G48080: located in, EXP PMID:22072959; IEA
- AT5G26220: is active in, IBA | located in, IDA PMID:24214398; IEA
- PYL5: is active in, IBA | located in, IDA PMID:19624469; IEA
- SOFL1: located in, IDA PMID:29467189; IEA
- GBF1 (G-box binding factor 1): located in, IDA PMID:9193069; IEA
- STV1: colocalizes with, IDA PMID:30186745 | located in, IEA; ISM
- TFL1: is active in, IBA | located in, IDA PMID:17369370; IDA PMID:21890645; IEA; ISM
- RIC1 (ROP-interactive CRIB motif-containing protein 1): located in, EXP PMID:11752391; EXP PMID:15766531; EXP PMID:23078108; IEA
- AT5G56770: located in, IDA PMID:17991462; IEA
- AT4G25620: located in, IDA PMID:38242155
- ARAC5: located in, HDA PMID:15469496; IDA PMID:18088316; IEA
- GC5 (golgin Putative 5): located in, IDA PMID:18182439; IEA; ISM
- GSTT1: located in, NAS PMID:12090627
- AT5G18900: located in, HDA PMID:15610358
- ARO1: located in, IDA PMID:18931021
- INP1: is active in, IBA | located in, EXP PMID:23136373; IEA
- AT5G52880: located in, IDA PMID:23166809
- WNK5: is active in, IBA | located in, IDA PMID:41812325
- AT5G11250: located in, IDA PMID:40552656
- AT3G03270: located in, IDA PMID:27251529; ISM
- BIA1: located in, EXP PMID:22544867; EXP PMID:22956280; IEA; ISM
- EBP: located in, IDA PMID:18836139; IEA
- AT3G02860: located in, EXP PMID:26583028; IEA
- AT4G00990: located in, IDA PMID:28650521; IEA
- AT5G53480: is active in, IBA | located in, IDA PMID:23582042; IEA; ISM
- AT1G80380: is active in, IBA | located in, EXP PMID:29129375; IEA
- SNRK2.2 (SNF1-related protein kinase 2.2): located in, IDA PMID:19880399; ISM
- GALS2: is active in, IBA | located in, HDA PMID:15469496
- KIWI: located in, IPI with KELP PMID:35498668
- CPSF30: located in, IDA PMID:19573236; IEA
- DPB: located in, IDA PMID:11891240; IEA
- Fh5: located in, HDA PMID:15469496

Genes annotated directly: is active in, IBA | located in, ISM (231):
AT3G06630, AT3G61960, TUB8, AT5G02370, PMDH1, ATM2, AT5G67150, AT1G74320, AT3G55590, ADF6, MHK, AT5G16040, AT3G25960, AT1G21630, AT1G51730, AT2G37840, TUB4, AT4G04670, AT3G01400, AT2G25980, SKP1, AT3G54790, NUDX13, D6PKL1, AT3G50300,
ARI5, AT3G45480, PFA-DSP4, ARI7, AGK2, AT1G28350, ARI16, AT5G28520, AT5G27550, ARI9, AGO5, ALN, AGO4, CHIP, AT2G25360, ALDH3H1, AGO6, AT4G10070, SRG3, AT1G01450, NUDT12, TUB6, PUB45, RTL1, AT3G63480,
AT1G60730, AT3G59620, AT2G17280, ADF9, AT4G08455, arpc2b, ATPI4K ALPHA, AGO3, PFA-DSP5, AT5G55400, AT1G20060, WNK2, ADF7, UCH3, JAL31, MBP1, PEPKR1, MBP2, RUG3, NUDT18, CAM4, AAS, AT5G03640, SAUR21, AT3G62190,
AT3G46930, XID, DCL1, AT4G26390, TUB1, ATMAP4K ALPHA1, CRK, BRIZ1, PUB12, ARI15, AT3G50520, AT5G14240, FCA, AT3G50280, PFA-DSP2, AT2G44830, AT3G45580, AT5G21030, EPS1, AT1G79190, AT5G44450, CAM5, ADF4, ATB2, AT5G18320,
AT5G07640, EDR1, ADF11, AT1G78420, ARI14, ARI2, DDI1, RAPTOR2, AT3G49160, PRS2, ALDH3F1, AT4G19110, TUB2, AT4G39520, CCS, AT1G05350, RCN1, HSP70T-2, AT5G07860, ADF1, RKP, ATE1, SGR2, SYCO ARATH, TUA6,
AT2G39980, AT3G53930, AT2G04650, HSP101, AT5G38830, AT4G30310, AT2G22360, AT3G44190, AT1G33790, WNK6, AT4G31170, NUDT17, AT1G03350, emb1187, AT2G04740, GDPD2, GP ALPHA 1, AGO2, PFA-DSP1, AT1G71020, JR1, AT5G48460, AT1G04830, ADF3, AT3G53690,
AT3G56300, AT5G44990, AT3G04600, GDPD3, AT4G09760, AT1G26190, YDA, NUDT3, B73, ASG2, AT1G60680, AT3G60961, AT3G27330, AT2G33840, PUB14, ARI10, AT1G52100, TUB3, AT1G65990, AT3G25580, ADF8, RTL3, PRXQ, AT5G01210, JAL33,
AT1G76720, AT4G30570, AT1G17145, ATE2, ARK2, AT1G60750, XIH, PUB18, SK3, CAM7, ALDH3I1, FIM1, PIMT2, AGC1.5, VIIIA, MEKK3, AT5G07870, AT5G35940, AT4G24380, AT1G61230, AT1G30280, ADF5, MLP-300B, AT1G10810, AT5G01850,
XIA, GRF13, TUB7, AT5G07850, AT2G24360, AT1G60690, AT4G12710, TUB5, AT5G04120, ARI1, TUB9, AT1G52130, JAL23, PAKRP1, NUDT16, PMDH2, AT5G40540, ECR1, ATM1, VTC4, AT3G49725, AT1G19430, TXND9, ARI13, JAL22,
AT5G40140, CBL, AT3G43180, AT5G42830, AT4G08800, AT1G74910

Genes annotated directly: located in, ISM (1862):
5PTASE11, 5PTase12, 5PTASE13, 5PTase14, AAE18, AAT1, ABA3, ABCC11, ABCF3, ABCI16, ABCI18, ABI2, ABIL1, ABIL2, ABIL3, ABIL4, ACA1, ACA2, ACA3, ACA4, ACA5, ACA6, ACA8, ACBP1, ACC1,
ACD6, ACLA-1, ACLA-2, ACLA-3, ACLB-1, ACLB-2, ACO2, ACS1, ACS11, ACS12, ACS2, ACS4, ACS5, ACS6, ACS7, ACS8, ACS9, ACT1, ACT11, ACT12, ACT3, ACT4, ACT7, ACT8, ACT9,
ACX1, AFB2, AFB5, AFH14, AFR, AGT2, AHL19, AILP1, AIM1, AKR4C10, AKR4C11, AKR4C8, ALDH10A9, ALDH22A1, ALDH2C4, AMT2, ANK1, AOAT2, AOP1, APK4, APR3, APRR2, APRR4, APY1, APY2,
AR791, ARA-2, ARA1, ARIA, ARL1, ARL2, ARO2, ARP1, ARP2, ARP4A, ARP9, ARPC3, ARPC4, ARR11, ARR6, ARR9, ASN1, ASN2, ASPGA1, ASPGB1, AT1G01640, AT1G01660, AT1G01800, AT1G02540, AT1G02610,
AT1G03390, AT1G03495, AT1G03620, AT1G03650, AT1G03940, AT1G04790, AT1G04850, AT1G05320, AT1G05330, AT1G05520, AT1G05640, AT1G07070, AT1G07200, AT1G07990, AT1G08340, AT1G08360, AT1G08670, AT1G08800, AT1G09260, AT1G09400, AT1G09470, AT1G09590, AT1G09620, AT1G09640, AT1G09665,
AT1G09690, AT1G10340, AT1G10350, AT1G10417, AT1G10650, AT1G10900, AT1G11020, AT1G11070, AT1G11380, AT1G11593, AT1G12010, AT1G12960, AT1G13820, AT1G13920, AT1G14120, AT1G14210, AT1G14570, AT1G14680, AT1G15230, AT1G15250, AT1G15330, AT1G15470, AT1G15490, AT1G15540, AT1G15930,
AT1G16210, AT1G16250, AT1G16680, AT1G16770, AT1G16960, AT1G17010, AT1G17410, AT1G17430, AT1G17640, AT1G17990, AT1G18020, AT1G18030, AT1G18070, AT1G18410, AT1G18540, AT1G18660, AT1G18830, AT1G18990, AT1G19470, AT1G19485, AT1G19540, AT1G19600, AT1G19750, AT1G19835, AT1G20380,
AT1G20790, AT1G21080, AT1G21780, AT1G21810, AT1G22060, AT1G22180, AT1G22420, AT1G22870, AT1G23100, AT1G23220, AT1G23300, AT1G23440, AT1G23750, AT1G23970, AT1G24300, AT1G24420, AT1G24430, AT1G24560, AT1G24807, AT1G24909, AT1G25083, AT1G25155, AT1G25240, AT1G25422, AT1G26320,
AT1G26380, AT1G26390, AT1G26410, AT1G26420, AT1G26640, AT1G26660, AT1G26880, AT1G26930, AT1G26940, AT1G27060, AT1G27160, AT1G27170, AT1G27180, AT1G27570, AT1G27595, AT1G28030, AT1G28680, AT1G28695, AT1G28710, AT1G29000, AT1G29100, AT1G29800, AT1G29965, AT1G30090, AT1G30320,
AT1G30540, AT1G30730, AT1G30760, AT1G31095, AT1G31490, AT1G31540, AT1G31870, AT1G32360, AT1G32530, AT1G32880, AT1G32910, AT1G33080, AT1G33100, AT1G33110, AT1G33120, AT1G33320, AT1G33850, AT1G34050, AT1G34360, AT1G35183, AT1G35190, AT1G35420, AT1G41880, AT1G42680, AT1G44160,
AT1G44835, AT1G45332, AT1G46696, AT1G47530, AT1G47740, AT1G47780, AT1G47786, AT1G47900, AT1G48010, AT1G48430, AT1G48870, AT1G49030, AT1G49390, AT1G49870, AT1G49930, AT1G49980, AT1G50325, AT1G50340, AT1G50380, AT1G50390, AT1G50440, AT1G50660, AT1G51270, AT1G51300, AT1G51405,
AT1G52300, AT1G52460, AT1G52695, AT1G52700, AT1G52730, AT1G52790, AT1G52800, AT1G52810, AT1G52820, AT1G52900, AT1G53190, AT1G53400, AT1G53930, AT1G54095, AT1G54290, AT1G54400, AT1G54620, AT1G54650, AT1G54840, AT1G55290, AT1G55530, AT1G55680, AT1G56090, AT1G56100, AT1G56300,
AT1G56500, AT1G56700, AT1G57650, AT1G57660, AT1G57670, AT1G57830, AT1G57850, AT1G57860, AT1G58320, AT1G59725, AT1G60320, AT1G60570, AT1G60890, AT1G61105, AT1G62410, AT1G63190, AT1G63205, AT1G63220, AT1G63660, AT1G63740, AT1G63840, AT1G64180, AT1G64190, AT1G64370, AT1G64610,
AT1G65090, AT1G65483, AT1G65560, AT1G66080, AT1G66610, AT1G66650, AT1G67180, AT1G67360, AT1G67430, AT1G67480, AT1G67590, AT1G67760, AT1G68110, AT1G68185, AT1G68300, AT1G68420, AT1G68500, AT1G68570, AT1G68630, AT1G69085, AT1G69340, AT1G69710, AT1G70430, AT1G70600, AT1G70630,
AT1G70750, AT1G71410, AT1G71710, AT1G71870, AT1G72070, AT1G72416, AT1G72580, AT1G72890, AT1G72910, AT1G72920, AT1G72940, AT1G73180, AT1G73700, AT1G73860, AT1G74050, AT1G74060, AT1G74270, AT1G74370, AT1G74470, AT1G75210, AT1G75290, AT1G75300, AT1G76170, AT1G76200, AT1G76700,
AT1G76770, AT1G76780, AT1G77020, AT1G77280, AT1G77290, AT1G77330, AT1G77580, AT1G77670, AT1G77940, AT1G78210, AT1G78460, AT1G78550, AT1G78780, AT1G79090, AT1G79630, AT1G79640, AT1G80280, AT1G80320, AT1G80440, AT1G80570, AT1G80630, AT1G80690, AT1G80750, AT2G01250, AT2G01460,
AT2G01680, AT2G02061, AT2G02765, AT2G03020, AT2G03030, AT2G03300, AT2G03410, AT2G04190, AT2G04390, AT2G05220, AT2G05230, AT2G05250, AT2G06040, AT2G06960, AT2G07684, AT2G09990, AT2G10920, AT2G11570, AT2G13125, AT2G13840, AT2G15110, AT2G15130, AT2G15580, AT2G15910, AT2G16360,
AT2G16790, AT2G16860, AT2G17050, AT2G17055, AT2G17060, AT2G17170, AT2G17320, AT2G17340, AT2G17350, AT2G18090, AT2G18110, AT2G18720, AT2G18770, AT2G19120, AT2G19610, AT2G19740, AT2G19750, AT2G19940, AT2G20142, AT2G20280, AT2G20440, AT2G20450, AT2G20550, AT2G20560, AT2G20635,
AT2G20720, AT2G20740, AT2G20950, AT2G21250, AT2G21260, AT2G21300, AT2G21510, AT2G21550, AT2G21580, AT2G21630, AT2G21820, AT2G22120, AT2G22610, AT2G22660, AT2G22720, AT2G23110, AT2G23360, AT2G23890, AT2G23960, AT2G23970, AT2G24140, AT2G24480, AT2G24580, AT2G24600, AT2G25050,
AT2G25100, AT2G25190, AT2G25210, AT2G25500, AT2G25560, AT2G25910, AT2G26210, AT2G26810, AT2G27140, AT2G27720, AT2G27950, AT2G28020, AT2G28940, AT2G29800, AT2G29810, AT2G29820, AT2G29860, AT2G29970, AT2G30050, AT2G30600, AT2G31035, AT2G31580, AT2G31800, AT2G31985, AT2G32020,
AT2G32030, AT2G32220, AT2G32240, AT2G32320, AT2G32910, AT2G33410, AT2G34150, AT2G34480, AT2G34810, AT2G35170, AT2G35330, AT2G35540, AT2G35680, AT2G35795, AT2G36200, AT2G36340, AT2G36355, AT2G36410, AT2G36950, AT2G37110, AT2G37190, AT2G37370, AT2G37440, AT2G37500, AT2G37600,
AT2G37670, AT2G37680, AT2G37810, AT2G38000, AT2G38180, AT2G38240, AT2G38660, AT2G38730, AT2G38740, AT2G39300, AT2G39320, AT2G39390, AT2G39400, AT2G40010, AT2G40130, AT2G40230, AT2G40450, AT2G40510, AT2G40590, AT2G40860, AT2G41000, AT2G41060, AT2G41870, AT2G41910, AT2G41960,
AT2G42005, AT2G42030, AT2G42100, AT2G42170, AT2G42190, AT2G42470, AT2G42480, AT2G42960, AT2G43460, AT2G43780, AT2G43930, AT2G44120, AT2G44130, AT2G44175, AT2G44420, AT2G44710, AT2G44993, AT2G45406, AT2G45460, AT2G45530, AT2G45710, AT2G45810, AT2G45920, AT2G46200, AT2G46250,
AT2G46780, AT2G47120, AT2G47150, AT2G47340, AT2G47350, AT2G47570, AT2G47610, AT2G47710, AT2G47780, AT2G48121, AT3G01010, AT3G01210, AT3G01260, AT3G01310, AT3G01340, AT3G01410, AT3G01520, AT3G01750, AT3G01850, AT3G01920, AT3G02070, AT3G02360, AT3G02400, AT3G02460, AT3G02510,
AT3G02770, AT3G03080, AT3G04140, AT3G04210, AT3G04220, AT3G04230, AT3G04920, AT3G04960, AT3G04980, AT3G04990, AT3G05250, AT3G05300, AT3G05327, AT3G05500, AT3G05560, AT3G05775, AT3G05830, AT3G05900, AT3G06000, AT3G06130, AT3G06340, AT3G06450, AT3G06620, AT3G06640, AT3G06680,
AT3G06700, AT3G07110, AT3G07170, AT3G07550, AT3G07760, AT3G08840, AT3G08910, AT3G09010, AT3G09080, AT3G09200, AT3G09500, AT3G09630, AT3G09680, AT3G09730, AT3G10090, AT3G10180, AT3G10210, AT3G10610, AT3G10680, AT3G10770, AT3G10840, AT3G10880, AT3G10950, AT3G11180, AT3G11210,
AT3G11250, AT3G11470, AT3G11930, AT3G12170, AT3G12900, AT3G13190, AT3G13430, AT3G13580, AT3G13610, AT3G13630, AT3G14320, AT3G14600, AT3G14910, AT3G15080, AT3G15140, AT3G15290, AT3G15470, AT3G15530, AT3G15550, AT3G15610, AT3G15810, AT3G16080, AT3G16190, AT3G16220, AT3G16230,
AT3G16560, AT3G16700, AT3G16780, AT3G17020, AT3G17770, AT3G17920, AT3G17940, AT3G18450, AT3G18460, AT3G18670, AT3G19000, AT3G19010, AT3G19370, AT3G20350, AT3G22230, AT3G22430, AT3G22560, AT3G22845, AT3G22850, AT3G22920, AT3G22980, AT3G23145, AT3G23270, AT3G23350, AT3G23390,
AT3G23460, AT3G23470, AT3G23480, AT3G23510, AT3G23530, AT3G23660, AT3G23930, AT3G24070, AT3G24830, AT3G25090, AT3G25510, AT3G26040, AT3G26100, AT3G27220, AT3G27415, AT3G27570, AT3G27910, AT3G27999, AT3G28310, AT3G28320, AT3G28370, AT3G28500, AT3G28520, AT3G28880, AT3G28900,
AT3G29010, AT3G29260, AT3G29720, AT3G30805, AT3G30841, AT3G43230, AT3G43340, AT3G43400, AT3G43710, AT3G44050, AT3G44220, AT3G44400, AT3G44510, AT3G44740, AT3G44790, AT3G45180, AT3G45190, AT3G45450, AT3G45460, AT3G45750, AT3G45760, AT3G45790, AT3G45850, AT3G46210, AT3G46480,
AT3G46490, AT3G46500, AT3G47010, AT3G47040, AT3G47050, AT3G47120, AT3G47170, AT3G47190, AT3G47800, AT3G47890, AT3G47910, AT3G47940, AT3G48120, AT3G48195, AT3G48220, AT3G48710, AT3G48800, AT3G48835, AT3G48840, AT3G48960, AT3G49055, AT3G49330, AT3G49460, AT3G49630, AT3G50210,
AT3G50370, AT3G51150, AT3G51190, AT3G51560, AT3G51570, AT3G51890, AT3G52490, AT3G52660, AT3G52900, AT3G52905, AT3G52990, AT3G53220, AT3G53430, AT3G53740, AT3G53830, AT3G53890, AT3G53960, AT3G54070, AT3G54150, AT3G54470, AT3G55060, AT3G55170, AT3G55180, AT3G55190, AT3G55580,
AT3G55750, AT3G56140, AT3G56340, AT3G56460, AT3G56680, AT3G57460, AT3G58020, AT3G58110, AT3G58530, AT3G58600, AT3G58640, AT3G59540, AT3G59630, AT3G59710, AT3G59845, AT3G59940, AT3G59980, AT3G60245, AT3G61111, AT3G61240, AT3G61260, AT3G61390, AT3G62080, AT3G62160, AT3G62870,
AT3G62940, AT3G63220, AT3G63240, AT3G63400, AT3G63460, AT4G00040, AT4G00090, AT4G00305, AT4G00872, AT4G01180, AT4G01270, AT4G01897, AT4G02230, AT4G02250, AT4G03000, AT4G03100, AT4G03440, AT4G03450, AT4G03460, AT4G03490, AT4G03500, AT4G03620, AT4G03945, AT4G04090, AT4G04110,
AT4G05040, AT4G05475, AT4G08640, AT4G09060, AT4G09100, AT4G09360, AT4G09435, AT4G10320, AT4G10430, AT4G10450, AT4G10650, AT4G10720, AT4G10730, AT4G10790, AT4G11040, AT4G11100, AT4G11160, AT4G11170, AT4G11340, AT4G11373, AT4G11745, AT4G11750, AT4G11860, AT4G12140, AT4G12150,
AT4G13010, AT4G13170, AT4G13540, AT4G13780, AT4G14160, AT4G14290, AT4G14320, AT4G14368, AT4G14370, AT4G14390, AT4G14675, AT4G14810, AT4G14840, AT4G14930, AT4G14990, AT4G15000, AT4G15475, AT4G15930, AT4G15940, AT4G16540, AT4G16560, AT4G16720, AT4G16765, AT4G16770, AT4G16880,
AT4G16920, AT4G16930, AT4G16940, AT4G17070, AT4G17080, AT4G17150, AT4G17270, AT4G17390, AT4G17800, AT4G17860, AT4G17920, AT4G17960, AT4G18100, AT4G18220, AT4G18330, AT4G18660, AT4G18940, AT4G19250, AT4G19330, AT4G19470, AT4G19500, AT4G19510, AT4G19520, AT4G19530, AT4G19570,
AT4G19580, AT4G19590, AT4G19910, AT4G19925, AT4G19950, AT4G19970, AT4G20520, AT4G20800, AT4G20860, AT4G20947, AT4G21580, AT4G22305, AT4G22870, AT4G22960, AT4G23340, AT4G23510, AT4G23515, AT4G23580, AT4G23590, AT4G24130, AT4G24140, AT4G24710, AT4G24860, AT4G25300, AT4G25310,
AT4G25580, AT4G25660, AT4G25680, AT4G26230, AT4G26980, AT4G27090, AT4G27120, AT4G27130, AT4G27270, AT4G27360, AT4G27850, AT4G27980, AT4G28000, AT4G28410, AT4G28420, AT4G28480, AT4G28550, AT4G28690, AT4G29250, AT4G29390, AT4G29920, AT4G29950, AT4G30350, AT4G30540, AT4G30640,
AT4G30690, AT4G31050, AT4G31200, AT4G31570, AT4G31790, AT4G31980, AT4G31985, AT4G32030, AT4G32050, AT4G32250, AT4G32580, AT4G32640, AT4G32750, AT4G32970, AT4G33110, AT4G33120, AT4G33280, AT4G33610, AT4G33640, AT4G33670, AT4G34170, AT4G34540, AT4G34555, AT4G34840, AT4G35030,
AT4G35070, AT4G35360, AT4G35530, AT4G35750, AT4G36130, AT4G36530, AT4G36610, AT4G36640, AT4G36750, AT4G36860, AT4G37608, AT4G37900, AT4G38062, AT4G38290, AT4G38550, AT4G38710, AT4G38950, AT4G39150, AT4G39200, AT4G39230, AT4G39550, AT4G39570, AT4G39580, AT4G39590, AT4G39680,
AT4G39700, AT4G39753, AT4G39756, AT4G39810, AT4G39820, AT4G40020, AT5G01070, AT5G01300, AT5G01390, AT5G01470, AT5G01660, AT5G01670, AT5G01750, AT5G02430, AT5G02450, AT5G02610, AT5G02720, AT5G02870, AT5G02960, AT5G02970, AT5G03180, AT5G03330, AT5G03430, AT5G03850, AT5G04250,
AT5G04420, AT5G04460, AT5G04690, AT5G04700, AT5G04800, AT5G04980, AT5G05180, AT5G05210, AT5G05365, AT5G05600, AT5G05670, AT5G05910, AT5G07080, AT5G07590, AT5G07740, AT5G07890, AT5G08010, AT5G09390, AT5G09430, AT5G09540, AT5G10010, AT5G10680, AT5G10800, AT5G11340, AT5G11400,
AT5G12110, AT5G12270, AT5G13200, AT5G13260, AT5G13610, AT5G13780, AT5G13920, AT5G14230, AT5G14680, AT5G15070, AT5G15500, AT5G16120, AT5G16210, AT5G16450, AT5G16650, AT5G16720, AT5G16800, AT5G16960, AT5G16980, AT5G16990, AT5G17000, AT5G17530, AT5G17540, AT5G17720, AT5G17760,
AT5G17780, AT5G18370, AT5G18525, AT5G18750, AT5G18940, AT5G19210, AT5G19290, AT5G19350, AT5G19420, AT5G19510, AT5G19640, AT5G19850, AT5G20060, AT5G20110, AT5G20290, AT5G20400, AT5G20450, AT5G20550, AT5G20970, AT5G21900, AT5G21950, AT5G22080, AT5G22440, AT5G22690, AT5G23590,
AT5G23680, AT5G23900, AT5G23970, AT5G24340, AT5G24510, AT5G24750, AT5G25070, AT5G25170, AT5G25230, AT5G25530, AT5G26770, AT5G27220, AT5G27240, AT5G27400, AT5G27470, AT5G27700, AT5G27770, AT5G27850, AT5G27930, AT5G28010, AT5G28060, AT5G28310, AT5G33300, AT5G35525, AT5G36160,
AT5G36930, AT5G37030, AT5G37380, AT5G37440, AT5G37490, AT5G37670, AT5G37750, AT5G37760, AT5G37940, AT5G37980, AT5G38000, AT5G38070, AT5G38080, AT5G38130, AT5G38350, AT5G38720, AT5G38850, AT5G39560, AT5G40040, AT5G40060, AT5G41100, AT5G41400, AT5G41440, AT5G41450, AT5G41540,
AT5G41580, AT5G41620, AT5G41670, AT5G41730, AT5G41900, AT5G42010, AT5G42140, AT5G42770, AT5G42850, AT5G43670, AT5G44360, AT5G44380, AT5G44440, AT5G44900, AT5G44910, AT5G44920, AT5G45000, AT5G45060, AT5G45230, AT5G45240, AT5G45430, AT5G45740, AT5G45760, AT5G45920, AT5G46190,
AT5G46430, AT5G46510, AT5G46810, AT5G46820, AT5G46840, AT5G47050, AT5G47310, AT5G47540, AT5G47590, AT5G47730, AT5G47930, AT5G47950, AT5G48220, AT5G48480, AT5G48680, AT5G48690, AT5G48760, AT5G49140, AT5G49305, AT5G49470, AT5G49560, AT5G49580, AT5G49710, AT5G50310, AT5G50740,
AT5G50840, AT5G50900, AT5G51030, AT5G51080, AT5G51130, AT5G51160, AT5G51180, AT5G51220, AT5G51370, AT5G51570, AT5G51630, AT5G52410, AT5G52882, AT5G53020, AT5G53050, AT5G53150, AT5G53310, AT5G53500, AT5G53570, AT5G53800, AT5G54000, AT5G54200, AT5G54400, AT5G54710, AT5G54950,
AT5G54990, AT5G55060, AT5G55550, AT5G56610, AT5G56670, AT5G56710, AT5G57655, AT5G57710, AT5G57840, AT5G57890, AT5G58110, AT5G58160, AT5G58200, AT5G58330, AT5G58660, AT5G58720, AT5G58800, AT5G59240, AT5G59390, AT5G60070, AT5G60530, AT5G60580, AT5G60670, AT5G60840, AT5G60940,
AT5G61200, AT5G61530, AT5G61830, AT5G62030, AT5G62420, AT5G62440, AT5G62760, AT5G62780, AT5G62930, AT5G63000, AT5G63990, AT5G64130, AT5G64430, AT5G64870, AT5G65274, AT5G66420, AT5G66550, AT5G66840, AT5G66970, AT5G67620, AT7SL-1, ATAN11, ATB BETA, ATCAD4, ATERDJ3B,
ATG10, ATG8F, ATGA2OX3, ATGRIP, ATHAL3B, ATJ6, ATMS1, AtRZ-1b, AtSec20, AUG1, AVA-P2, B ALPHA, BAT1, BBX19, BCA4, BCA6, BCAT-1, BCAT-2, BDG1, BETA-TIP, BOR5, BRG2, BRG3, BRK1, BST1

Identifier: GO:0005737
Parent terms: is a cellular anatomical structure; part of intracellular anatomical structure
Child terms with annotated genes: cytoplasmic ubiquitin ligase complex (5); protein phosphatase type 1 complex (6); cytoplasmic exosome (RNase complex) (9); phagophore assembly site (25); mitochondrion (4618); vacuole (1165); endoplasmic reticulum (1412); endoplasmic reticulum-Golgi intermediate compartment (18); Golgi apparatus (1381); cytosol (2912); eukaryotic translation initiation factor 2 complex (9); eukaryotic translation initiation factor 2B complex (9); eukaryotic translation initiation factor 3 complex (22); eukaryotic translation elongation factor 1 complex (4); nascent polypeptide-associated complex (7); cytoplasmic microtubule (77); cell cortex (138); acetolactate synthase complex (1); anthranilate synthase complex (2); carbamoyl-phosphate synthase complex (2); protein farnesyltransferase complex (3); Rab-protein geranylgeranyltransferase complex (5); acetyl-CoA carboxylase complex (4); phenylalanine-tRNA ligase complex (2); cell plate (48); phragmoplast (110); plastid (5666); preprophase band (30); eukaryotic translation initiation factor 4F complex (11); methionyl glutamyl tRNA synthetase complex (1); translation release factor complex (4); membrane coat (69); SNARE complex (57); SCAR complex (8); cytoplasmic vesicle (836); N-terminal protein acetyltransferase complex (9); Atg12-Atg5-Atg16 complex (3); proteasome storage granule (4); methylosome (1); pICln-Sm protein complex (7); SMN-Sm protein complex (12); urease complex (1); cytoplasmic ribonucleoprotein granule (223); microbody (371); endosperm protein body (4); RAVE complex (1); tricarboxylic acid cycle heteromeric enzyme complex (11); perinuclear region of cytoplasm (33); signal recognition particle (12); Ski complex (2); germ plasm (3); phagophore (6); cytosolic translation preinitiation complex (23); phosphopantothenoylcysteine decarboxylase complex (2); iron-sulfur cluster assembly complex (9); Atg1/ULK1 kinase complex (4)
